Gene list: PMC3165779__F3
Species: Homo sapiens
Database: Harmonizome dataset PFOCR Pathway Figure Associations 2024
Description: Cellular PA-interaction networks (Pathway Figure Optical Character Recognition, )
Study: PMC3165779
Link: https://pfocr.wikipathways.org/figures/PMC3165779__F3.html
Set type: pathway
Association: protein-pathway associations extracted from figures in published literature
Measurement: association by literature curation

Genes (44):
- ACACA (acetyl-CoA carboxylase alpha)
- AGK (acylglycerol kinase)
- AIMP2 (aminoacyl tRNA synthetase complex interacting multifunctional protein 2)
- CIAO1 (cytosolic iron-sulfur assembly component 1)
- COPA (coat protein complex I subunit alpha)
- COPB2 (coat protein complex I subunit beta 2)
- COPG2 (coat protein complex I subunit gamma 2)
- CRYAB (crystallin alpha B)
- CSE1L (chromosome segregation 1 like)
- CTNND1 (catenin delta 1)
- DPM1 (dolichyl-phosphate mannosyltransferase subunit 1, catalytic)
- DYNC1H1 (dynein cytoplasmic 1 heavy chain 1)
- EEF1G (eukaryotic translation elongation factor 1 gamma)
- EGFR (epidermal growth factor receptor)
- FASN (fatty acid synthase)
- GBF1 (golgi brefeldin A resistant guanine nucleotide exchange factor 1)
- HNRNPM (heterogeneous nuclear ribonucleoprotein M)
- HSD17B12 (hydroxysteroid 17-beta dehydrogenase 12)
- IPO11 (importin 11)
- IPO7 (importin 7)
- KDELR1 (KDEL endoplasmic reticulum protein retention receptor 1)
- KPNA2 (karyopherin subunit alpha 2)
- MAP2K4 (mitogen-activated protein kinase kinase 4)
- MMS19 (MMS19 cytosolic iron-sulfur assembly component)
- MYO1C (myosin IC)
- NSF (N-ethylmaleimide sensitive factor, vesicle fusing ATPase)
- NUP93 (nucleoporin 93)
- PRKDC (protein kinase, DNA-activated, catalytic subunit)
- PRPF6 (pre-mRNA processing factor 6)
- RAB1B (RAB1B, member RAS oncogene family)
- RAN (RAN, member RAS oncogene family)
- SLC25A11 (solute carrier family 25 member 11)
- SLC2A1 (solute carrier family 2 member 1)
- SLIRP (SRA stem-loop interacting RNA binding protein)
- STAT1 (signal transducer and activator of transcription 1)
- STOM (stomatin)
- TELO2 (telomere maintenance 2)
- TNFAIP2 (TNF alpha induced protein 2)
- TNPO1 (transportin 1)
- TNPO3 (transportin 3)
- TUBG2 (tubulin gamma 2)
- XPO1 (exportin 1)
- XPO7 (exportin 7)
- XPOT (exportin for tRNA)
